Organism: Macaca mulatta
Source: Gene Ontology annotations
Aspect: molecular function
Evidence codes: IBA biological aspect of ancestor; IEA electronic annotation

Genes annotated directly (1):
- SQLE: enables, IEA; IBA

GO term: squalene monooxygenase activity
Catalysis of the reaction: H+ + NADPH + O2 + squalene = (S)-2,3-epoxysqualene + H2O + NADP+.
Identifier: GO:0004506
Synonyms: squalene,NADPH:oxygen oxidoreductase (2,3-epoxidizing) activity
Parent terms: is a oxidoreductase activity, acting on paired donors, with incorporation or reduction of molecular oxygen, reduced flavin or flavoprotein as one donor, and incorporation of one atom of oxygen
